Hypoplastic distal humeri
Homo sapiens, Human Phenotype Ontology gene annotations

Underdevelopment of the distal portion of the humerus.

Identifier: HP:0005025
Parent terms: is a Aplasia/hypoplasia of the humerus

Genes with this phenotype in their diseases (2):
- FZD2 (frizzled class receptor 2): autosomal dominant omodysplasia (OMIM:164745)
- GPC6 (glypican 6): autosomal recessive omodysplasia (OMIM:258315); Autosomal recessive omodysplasia (ORPHA:93329, very frequent)
